Transcription factor: ZNF165 (zinc finger protein 165)
Species: Homo sapiens
Database: ChEA3 tissue library, circulatory
Content: genes co-expressed with the factor in samples of this tissue

Co-expressed genes (300):
RP11-577H5.1, FAM209B, CYP2D7, RP11-77K12.7, CRIP1P4, RFPL2, TBCAP3, PABPC1P3, CH17-262O2.2, FXYD7, KRTCAP3, MRPL37P1, RP11-328L11.1, OR5K2, H2BW2, CTSG, CTD-3141N22.1, TRAV13-1, IL27, RP11-640N20.1, AF277315.13, TRAV26-1, HPCAL4, SUMO1P1, TRBV14,
AC254995.1, CLEC4A, RP11-537I16.2, APOOP5, RP11-161H23.8, TRAJ26, AC010150.1, RAD1P2, HIF1AP1, RP13-483F6.2, AC011816.1, AC087651.2, RPL30P1, RP5-1053E7.2, RP11-454H13.1, RP11-496H1.1, CXorf65, CCNT2P1, CLECL1, KB-1410C5.4, OFD1P13Y, EIF1P4, AC208162.1, AC225828.1, AC254847.1,
TRAJ53, PABPC1P5, TNFRSF18, ATP13A5, IPMKP1, RP11-767N6.2, TRGV3, CD1C, H2BW1, RP3-323K23.3, RP11-262M14.2, RP3-403A15.1, RP11-307O1.1, RP11-478C6.4, CYCSP55, RP11-439K3.4, RP11-249C24.12, MYL11, RP3-437C15.1, NSRP1P1, CTD-2017D15.1, TSPAN32, ABHD17AP3, RP11-829H16.5, HSPE1P18,
AKR1C7P, CCL15, KRASP1, RP11-187E13.3, AC105052.1, RPL7AP12, RPS29P13, NPIPA3, PDCD1, RP11-511B7.1, HPGDS, FCER1A, RP11-164N20.2, ARSF, RP11-178C3.6, AC090154.1, AC073551.1, FMO4, C9orf50, RPL38P4, RP11-356M17.1, EIF1P5, AC104843.4, FGF21, CRIP1P2,
AMZ2P2, FPR2, S100A8, NIPA2P2, RP11-108B14.4, RP11-490K7.4, AF165138.7, ABCG5, RP4-539M6.18, CYP2F1, ZNF101P2, ZNF57, FAAH2, RP11-753C18.8, OR10AE3P, AL355480.3, RP11-209A2.1, AC006445.6, HLA-DRB2, ALK, RP11-666A8.11, EEF1A1P39, RP11-216N21.1, RP11-344N17.11, CELA2A,
RP11-206L10.8, COX4I1P2, RP4-612B18.3, RP11-259P15.1, TMEM210, RPL21P40, RP11-270C12.3, CYCSP46, CCL19, SMIM1, OR8S1, XXBAC-BCX105G6.12, ELOCP32, AL353898.1, RP11-183C12.1, CTLA4, RP11-654E17.2, RP11-497K15.1, TRAF6P1, SMPD4P1, RP11-504P24.5, RP11-365O16.1, USP9YP3, RP11-91I11.1, SNRPGP1,
CCT4P2, LYLDT1, OTOG, RP11-686D22.6, NDUFB4P9, ALG10, CCDC77, CTC-559E9.6, RP4-736I12.1, RP11-104C4.6, PPIAP20, RP11-451M19.2, RP11-25H11.1, RP11-436J20.1, RP11-402J7.2, CFAP52, RP11-193F5.4, RP11-502F1.2, PAX3, RPL21P107, RPL23AP58, ZNF8-ERVK3-1, SEPTIN7P3, RFX4, RP11-446E24.4,
AC006445.7, RP11-122C5.2, FRG1KP, RP11-490D19.8, AL138479.3, CTC-463N11.1, AC096649.1, C10orf143, BEST2, TIMM17BP1, RP11-144C15.1, RPL36AP6, MRPS21P3, PINLYP, RP5-890O15.3, IPO7P1, RP11-321A17.3, RP5-994D16.12, IGSF22, DYNLL1P6, RPS3AP1, OR1J1, CDC42P6, RP11-364B6.2, TRGV2,
RP11-157F20.1, RPL5P20, GZMM, RAC1P1, RPL12P30, CTA-242H14.1, SLC6A11, CTB-31N19.4, HNRNPA1P3, RPS26P34, RPL31P59, TRGVB, IMMP1L, RP11-112N19.1, RP11-641C17.1, VWA7, ADGRG4, AIPL1, PRKCQ, AC005086.1, SPTLC1P5, CTB-88F18.3, TBX19, MICOS10P2, RPL35AP19,
RP3-522D1.2, EIF1P3, LSM3P3, AC108925.1, ARMC8P1, TAGAP, RP11-175I6.1, RPL29P25, FLACC1, RPL35P9, HIGD1AP10, EIF5P1, AC093106.4, RP11-66N5.2, RP3-481F12.1, MIA2, YWHAZP6, RP11-959I15.1, UBBP3, AC068831.11, BCRP3, CTD-2651B20.5, CFHR3, COX7CP1, NPM1P2,
AC005517.3, DSG3, NPM1P22, SH2D1A, TRAV18, CFAP96, SLC25A41, AC098828.3, HMGN3P1, TP53AIP1, LTB, ZDHHC4P1, AC015977.5, CYP4F30P, RP11-162A23.5, RP3-399J4.2, HSD17B7P2, RPSAP24, RPS29P6, SIRPB3P, ADA, RP11-485C11.1, RPL21P42, TRAV12-3, RP11-90H3.2,
RPS8P6, APOC2, RP13-824C8.2, ARMH1, DOK2, CYP2W1, LPAL2, QTGAL, AC083863.5, RP11-366L18.1, TNFRSF4, RPL21P136, RHCE, MCHR2, RPL34P33, RPS12P2, RP3-454G6.2, TMEM92, RPL17P1, RP11-212D19.4, RP11-290D2.5, BICDL1, RP11-318G8.1, RP11-254B13.4, RP11-369K16.1
